# DR1 (down-regulator of transcription 1)

Organism: Homo sapiens
Source: TransmiR v3, ChIP-seq

Level 1: binding at a predicted promoter (22):
hsa-mir-4667, hsa-mir-197, hsa-mir-639, hsa-mir-5187, hsa-mir-9898, hsa-mir-4751, hsa-mir-7-3, hsa-mir-5693, hsa-mir-6073, hsa-mir-107, hsa-mir-12136, hsa-mir-30c-1, hsa-mir-4503, hsa-mir-6825, hsa-mir-4522, hsa-mir-30e, hsa-mir-5188, hsa-mir-4754, hsa-mir-1271, hsa-mir-10394, hsa-mir-7976, hsa-mir-3155a

Level 2: binding at a promoter supported by high-throughput data (41):
hsa-mir-1244-1, hsa-mir-1292, hsa-mir-1304, hsa-mir-191, hsa-mir-192, hsa-mir-194-2, hsa-mir-3064, hsa-mir-3189, hsa-mir-3193, hsa-mir-320a, hsa-mir-3615, hsa-mir-3677, hsa-mir-3912, hsa-mir-425, hsa-mir-4438, hsa-mir-4449, hsa-mir-4485, hsa-mir-4639, hsa-mir-4720, hsa-mir-4727, hsa-mir-499a, hsa-mir-5001, hsa-mir-5047, hsa-mir-5088, hsa-mir-554,
hsa-mir-616, hsa-mir-630, hsa-mir-636, hsa-mir-6514, hsa-mir-6728, hsa-mir-6778, hsa-mir-6797, hsa-mir-6805, hsa-mir-6835, hsa-mir-6843, hsa-mir-6848, hsa-mir-6850, hsa-mir-6866, hsa-mir-6870, hsa-mir-7111, hsa-mir-940
